Disproportionate Tall Stature
Homo sapiens, Rat Genome Database disease ontology annotations

A tall and slim body build with increased arm span to height ratio (>1.05) and a reduced upper-to-lower segment ratio (<0.85), i.e., unusually long arms and legs. The extremities as well as the hands and feet are unusually slim.

Identifier: DOID:9005890
Parent terms: is a bone development disease
Evidence codes: IAGP association of genotype and phenotype

Genes annotated directly (17):
- DNMT3A (DNA methyltransferase 3 alpha): IAGP from ClinVar PMID:25741868
- LRP2 (LDL receptor related protein 2): IAGP from ClinVar PMID:25158045; IAGP from ClinVar PMID:25741868
- EFEMP1 (EGF-like fibulin extracellular matrix protein 1): IAGP from ClinVar PMID:28492532
- DYNC2H1 (dynein cytoplasmic 2 heavy chain 1): IAGP from ClinVar PMID:24183451; IAGP from ClinVar PMID:25741868
- FBN1 (fibrillin 1): IAGP from ClinVar PMID:10464652; IAGP from ClinVar PMID:10486319; IAGP from ClinVar PMID:10533071; 12 more
- ABCC9 (ATP binding cassette subfamily C member 9): IAGP from ClinVar PMID:22608503
- ALKBH8 (alkB homolog 8, tRNA methyltransferase): IAGP from ClinVar PMID:25741868
- MYLK (myosin light chain kinase): IAGP from ClinVar PMID:25741868
- DYNC2I1 (dynein 2 intermediate chain 1): IAGP from ClinVar PMID:25741868
- FBN2 (fibrillin 2): IAGP from ClinVar PMID:25741868
- SYT1 (synaptotagmin 1): IAGP from ClinVar PMID:25741868
- TGFBR1 (transforming growth factor beta receptor 1): IAGP from ClinVar PMID:16596670
- SKI (SKI proto-oncogene): IAGP from ClinVar PMID:25741868
- TGFB3 (transforming growth factor beta 3): IAGP from ClinVar PMID:25741868
- COL1A1 (collagen type I alpha 1 chain): IAGP from ClinVar PMID:25741868
- SATB2 (SATB homeobox 2): IAGP from ClinVar PMID:25741868
- LAMA2 (laminin subunit alpha 2): IAGP from ClinVar PMID:18700894
